GMEB1
Homo sapiens, miEAA, miRTarBase mature

microRNAs (77):
- hsa-miR-122-5p
- hsa-miR-1281
- hsa-miR-1289
- hsa-miR-129-5p
- hsa-miR-1303
- hsa-miR-1304-3p
- hsa-miR-143-3p
- hsa-miR-143-5p
- hsa-miR-150-5p
- hsa-miR-1915-3p
- hsa-miR-193b-5p
- hsa-miR-197-3p
- hsa-miR-1976
- hsa-miR-24-3p
- hsa-miR-3135b
- hsa-miR-3176
- hsa-miR-3187-3p
- hsa-miR-3198
- hsa-miR-3652
- hsa-miR-371a-5p
- hsa-miR-3922-3p
- hsa-miR-4279
- hsa-miR-4284
- hsa-miR-4294
- hsa-miR-4309
- hsa-miR-4423-5p
- hsa-miR-4430
- hsa-miR-4435
- hsa-miR-4438
- hsa-miR-4466
- hsa-miR-4485-5p
- hsa-miR-4534
- hsa-miR-4708-5p
- hsa-miR-4716-5p
- hsa-miR-4722-3p
- hsa-miR-4726-3p
- hsa-miR-4735-5p
- hsa-miR-4755-3p
- hsa-miR-4757-5p
- hsa-miR-4770
- hsa-miR-4772-3p
- hsa-miR-4775
- hsa-miR-4781-3p
- hsa-miR-483-5p
- hsa-miR-498-5p
- hsa-miR-504-3p
- hsa-miR-5089-5p
- hsa-miR-548s
- hsa-miR-5571-5p
- hsa-miR-562
- hsa-miR-5697
- hsa-miR-5698
- hsa-miR-588
- hsa-miR-590-3p
- hsa-miR-6088
- hsa-miR-619-5p
- hsa-miR-6499-3p
- hsa-miR-6501-5p
- hsa-miR-6504-3p
- hsa-miR-6506-5p
- hsa-miR-6514-5p
- hsa-miR-6727-3p
- hsa-miR-6744-3p
- hsa-miR-6747-3p
- hsa-miR-675-5p
- hsa-miR-6764-5p
- hsa-miR-6778-3p
- hsa-miR-6812-3p
- hsa-miR-6814-5p
- hsa-miR-6840-3p
- hsa-miR-6878-3p
- hsa-miR-6890-3p
- hsa-miR-7151-3p
- hsa-miR-744-3p
- hsa-miR-8055
- hsa-miR-8057
- hsa-miR-8082
